Organism: Danio rerio
Source: FishEnrichr library Phenotype GeneRIF Predicted zscore
Set type: genes predicted for the term from their co-expression with genes already linked to it

Genes (60):
abcc6a, ajuba, akt2, amotl2a, bms1, ccdc80, ccn2a, cdx4, cemip2, col10a1a, dock1, dusp6, egf, enpp1, entpd5a, ephb4b, fbl, fbn3, fgfr1a, fgfr3, foxc1a, frem1b, fzd7a, fzd7b, gspt1l,
heatr1, her7, igf2bp1, lama1, lamb1a, mespbb, mgp, mmp15b, msgn1, musk, net1, nog2, nrarpa, pard6gb, pdgfra, plod1a, prdm5, ptch2, rasl11b, ror2, scube3, sdc2, sema3d, shha, shhb,
smo, sox9a, spry4, sulf1, tbxta, tcf3a, vangl2, vclb, wnt5b, yap1

Gene set: oligodendrocyte progenitor proliferation
